# CBFB (core-binding factor subunit beta) (part 4 of 4)

Organism: Homo sapiens
Source: TFLink, small- and large-scale evidence

Targets, continued:
GNS, CYB5R3, METTL6, AKAP11, TASL, RPRML, SASH3, TMEM59, SETDB1, PRKX, RAPSN, LRRCC1, GSS, TRAK1, PWWP3A, STXBP3, CDC42, ASS1, DNAJC24, FLT3LG, B3GALNT1, HELT, MROH5, UVSSA, PACS1,
C14orf132, NMI, CCNL2, CRAT, ATP7B, ZNF283, NT5DC1, AKR1A1, CTDSP2, ZGPAT, TNIK, KLHL18, SLC35B3, NR2E1, DTWD2, FANCG, ANKRD53, TMPO, TEX22, PPP1R3C, FOSB, SF3B6, GTF2A2, PNPLA8, NDUFA9,
ELFN2, ESF1, ZNF304, ZNF83, RAB3C, E4F1, CAPN15, PTGES3L, DGKH, CCDC93, CPT1C, PRR29, GJB6, FXYD2, GLTP, UBXN2A, CTNNA1, FKBP1A, POLI, SLC25A10, CSKMT, SLFN11, POLA2, PRDX2, TBL2,
DCAKD, SEMA4D, AXIN1, TNNI1, PIGH, CNTLN, NKPD1, CBX6, MOB3B, INTS4, RIMS3, DNASE2, CETN2, SGCE, HARS2, ALG10B, ASCC3, TCEANC, CFAP46, BTBD3, ARAP2, SYNGR2, NKAP, FSD2, UPF2,
ANKRD18A, TMEM117, DSG3, UBR3, CYTIP, MT-ND4L, MCPH1, CIROZ, BCAS2, GPR33, EPB41L3, KRTAP5-8, ZBTB21, NIPA2, MPHOSPH6, PLAAT4, RSBN1, CCSAP, IRS2, SACM1L, EMC2, RAB11FIP3, BLOC1S5, RAB5IF, INCENP,
DAAM1, CIB1, MTG2, AMDHD2, TEX55, PPP3CA, EIF3D, ZDHHC5, SV2C, GEMIN2, HRK, AQP6, ETF1, EMX1, ZNF710, SURF4, DAPK3, ZNRF3, SPATA1, ASB16, TEP1, CCDC86, CDKN2AIP, MRPS27, XAB2,
RTCB, RTN4RL2, OSGEP, NAE1, HLA-DPA1, IER2, NME5, MTRNR2L13, ADM, FBXO36, NRN1L, STRIP1, USP16, NID1, RBM33, TDRD10, SAV1, TSC22D2, GORASP2, YJU2, TAB3, MYL12B, MECP2, LRRC27, CDK9,
USF3, ENC1, FKBP14, MED1, SLA, UBAC1, MUC1, ZSCAN1, ATP10D, SOCS4, CNIH3, TOLLIP, ZNF287, UTP14A, PDCD1LG2, SDAD1, FAM149B1, PLEKHN1, SAAL1, VWA1, LAMB2, PALS1, DCP2, GJA3, CASP8,
GPBP1, CDC7, MTRR, PSMD12, UBA3, MYL10, LAT2, FAM174B, ZNF138, NBPF26, CBX5, AMZ2, SOX9, VEZT, CRACDL, MPP7, ARRDC1, QSOX1, CDC34, OMP, TRIM56, WARS2, TBC1D7, DNMT1, TMCO4,
PTCH2, ZDHHC24, TRIM68, GPATCH4, TCP1, G2E3, LRRC28, PTP4A2, TOPORS, CRIP3, SMOC2, SLAIN2, SLC38A2, CCT8, ENG, ISCU, TRIO, BNIP2, ZNF836, RALGAPA1, DFFB, PTPRZ1, ZNF644, DAZAP1, TAF5L,
CHMP6, FAM124A, DMXL2, UMPS, RASSF8, SLC26A11, MRPS26, GTPBP3, ERO1B, GRIN1, PMPCA, TADA1, DDO, AKAP13, RAB4B, PSMA7, NDRG3, DIPK2A, ZNF501, RBPMS, GTPBP2, FLT1, TTC9B, ETNK2, FIGNL2,
ZNF106, BCR, INVS, H3C1, DGAT1, SMARCA1, MTPN, TFCP2, GMPR, CDC42EP1, DONSON, PRICKLE4, NRIP3, MAP4K2, GMIP, VPS8, RPRD2, ZNF670, HSP90B1, EIF4EBP2, TICAM2, ACAD8, EFHC2, SIGLEC6, PSRC1,
MTMR3, PTCHD1, TSEN15, HSDL1, FRMD5, FGFR1OP2, CPED1, PPM1F, TDRD6, LRRC41, FAM228B, TESC, ZHX2, NGRN, SLC25A40, GNA12, IGSF3, ABR, GALC, ZNF555, ADCY4, AARS2, ZFP36, BRD3, ZNF92,
PDLIM5, RHOH, ATOSB, XK, HSPE1, ZAR1L, TUBA4A, TMEM147, ITGA4, PHF6, ZNF362, ITGA2, CRBN, S100B, RAB14, CEP57, RCN1, BMP8A, FBXO7, MTHFSD, QSER1, NAGLU, COA5, GIPC3, EFCAB14,
XPR1, DOP1B, FNDC11, BMPER, ZNF639, OBI1, CMC1, BCAR3, MEPCE, RPS20, IGLV3-10, MRPL24, MYCBPAP, TRMT112, STAT5B, HIGD1C, STOML1, TJAP1, ZBTB46, RPF1, CXorf58, VPS36, RHOD, ZFP37, MFSD2B,
UBE2T, KRTCAP2, MRPL11, NDUFB5, ZFP91-CNTF, SUB1, LMNA, DDX43, DNAJC13, GAA, DOCK2, FAHD1, ZMIZ2, PPIL4, LAMTOR4, SLC15A4, MLLT3, AP1S2, THOC6, KLHDC3, SLC35A3, RFTN1, REXO5, DNAJC17, SLC7A10,
SFT2D1, CPLX1, ODAD2, FGF19, ARHGDIA, TDRD12, ARRDC2, RORC, SFT2D2, CKM, ABCF1, SLC25A2, RABGAP1, PGM2, CTRB1, UQCC1, EIF2S2, SLC25A27, ARMC9, ACP6, CACNA2D1, SNTA1, CLEC2L, ENTR1, PAPOLG,
DMAP1, MRTO4, CAMSAP2, UBE2A, ZBTB35, MRPL20, OXSR1, TOB1, ZBTB1, ANKZF1, DPF1, POLE4, COL9A3, VSIG10, SPTLC1, SLC16A2, SLC60A2, SLC5A3, CHN2, LCORL, FIMP1, PITRM1, TMEM258, ACLY, ZNF566,
TMED2, EIF4B, MALSU1, AMMECR1L, HAGHL, MRPL17, TCTN2, PGAP1, TEAD2, PLEKHA3, ABHD15, CYB5D2, DRC9, WDR12, VASP, SYT2, DSCAML1, EDARADD, ZFPM1, CDCA4, ZNF574, FOXM1, STARD13, STRN, NFATC3,
KHDRBS2, FYN, LAIR1, DMRT3, ZNF547, POLR2B, TTC28, VPS26B, CGAS, CNPY2, FAM184B, CARD19, GRK4, CALM3, BLMH, TMEM231, EIF4E3, C2CD5, TUB, METTL17, CYP1A1, MCCC1, PLGRKT, ATP6V0E1, SPNS1,
NUDT3, SIRT3, YIF1A, CYB561A3, TRIR, CSNK1A1L, ACAT1, PGF, C1orf232, H2BC3, ZNF846, SPATA17, FXR2, DDX31, NFATC4, THAP9, CRIP2, UROD, SMIM29, ANKRD23, MFN2, RRP8, FUCA1, TAL1, PIR,
C17orf113, EPHX4, GPRC5C, HES2, LPXN, SBK3, KBTBD4, ASB1, CDNF, MTSS2, CDCA8, CLDN14, TUBA1C, FZR1, LRPAP1, ZBTB32, DHX35, H2AC11, NOLC1, SFXN3, GAMT, PSCA, NAGA, METTL24, LAMP2,
QNG1, CORO1B, NCOA7, ATP2A1, SLC6A19, TBCE, PRDM16, CPSF3, COQ8A, ISOC1, PRNP, MN1, TYW3, UBC, PFDN4, KIF2C, MZT1, APC2, PTGER4, DHX33, NME3, TFR2, CD34, TTC8, THAP8,
ALOX5AP, UNC5A, DHDH, CYP26A1, DVL1, CLNK, CD164L2, CD53, TM9SF1, VARS2, PRUNE1, EMILIN2, JKAMP, HDAC8, DMGDH, GPR19, ARL15, CAB39, YAF2, RTF2, FAM219A, MED9, STARD3NL, RPL10, ZNF627,
MBOAT2, ABCF3, PTPRCAP, SPACA6, NBEAL1, APIP, SPRYD4, ZNF665, SEC24C, SNX32, ACTN3, ESS2, EIF1, NMD3, NPAS1, TCF3, RPS13, LAPTM5, MAGI2, TACC3, ATP8B2, NRN1, ROR1, CNDP2, TRABD2A,
TRAJ33, ALYREF, PIAS2, RAB18, IGDCC4, OVOL2, RPL27A, PDIA2, MAPK1, COPS7A, PDS5A, DGKQ, POLDIP3, MYO1G, C12orf57, RGS6, CYP2S1, NOCT, ZNF407, GSTM2, MCM9, BMF, MAPRE3, IGKC, GPAA1,
LBX1, ZBTB25, MAP4K5, GNPDA2, HOMER2, SRSF11, KCNMB4, HIVEP3, NDE1, TMED9, LHX2, PIP5K1B, MKNK1, KDM2A, MEX3B, ZNF419, MFSD6, FZD8, LRRC49, FERRY3, MRPL2, TBX2, LIN54, MSI2, FH,
POLR2L, HSBP1, AKIRIN1, TRAJ30, CD44, CD46, MOSPD2, ARFIP2, RFX5, EIF5A, PAX9, TMEM217, GSTA4, RDH10, TPPP, ZNF778, CLOCK, ZNF382, MBD3L1, ADGRG3, ALG6, OXT, DNMT3L, PSMD11, STK38L,
NDUFS4, VDAC1, MGAT5, MT1X, CAPZA2, PRDM14, TRAPPC2, LRRC47, RPL23, ZNF438, GRID1, COQ9, ADAMTS9, FAM50B, AQR, TRNP1, SLCO6A1, SLC2A11, TMEM165, DOCK11, KCNK13, TMEM177, SLX4, OGFOD2, SHE,
HOXA5, RADIL, C19orf44, PRPF39, VPS16, ACOT11, NALCN, CADPS2, CHST6, YDJC, MGAT4D, CEMP1, CALCA, HYCC1, ACTG1, RPL22, CHERP, FBXO34, PTPN18, TDP1, ARFGAP2, CPEB2, GATAD1, SNX13, C10orf143,
PHB1, PRKCI, TSEN2, CAND1, WDR93, MIX23, SKIC2, YIPF3, CDK2, ZNF8, THOC2, JDP2, CAPN5, RAC2, TECPR1, KLRG2, B3GNT2, NIPSNAP2, BHMT, RIPK2, TRAIP, DRC5, TAF9, RAVER1, LOC112694756,
LHPP, TRMT10A, GTF2E2, GUSB, BSDC1, CTC1, E2F7, RPS19, ZNF25, ARPC4-TTLL3, TRIM26, ERGIC2, FANCI, RPL8, GDPD5, SATB2, NOG, LGR5, GDE1, ADGRG1, EIF4G3, KCNQ5, MKKS, ZNF573, KPNA4,
NBR1, SVIL, FAM81A, ZNF142, TWIST1, SAMSN1, ZFY, PTGER3, TNNI3K, CRLF3, HACL1, PPP2R2D, MEIG1, NENF, C16orf95, C1orf174, UNC50, DYNC1I1, NAV1, TMEM87A, S1PR3, BCL11B, CNTD1, GNGT2, C1orf21,
RBM48, ALCAM, SKA2, LTO1, SCAF4, ARV1, AVIL, SEC11C, ELMOD3, TTC1, MIR1915HG, MYL12A, ATP6V1A, RPL35A, STK3, ZNF318, NUP188, MTRFR, PPARGC1B, VAV1, DHX8, RAP1GAP, CCDC102A, CHGB, ALPK1,
RAD52, SIGLEC15, ABCF2, ABRACL, TEKT4, CLEC17A, ATP13A2, ZNF329, ANKRD63, SREK1IP1, CRY2, REV3L, CEP44, SLC17A5, WFIKKN1, NID2, CPNE5, ATP5MC2, ITGA7, SMIM7, HIGD2B, ZNF273, WDR3, CD36, ZNF550,
DNAJA2, CASP3, MINDY2, GSPT1, TMEM47, MOGAT3, DCAF5, ZNF280C, BRI3BP, DYNLT1, PCNP, PACS2, HS3ST5, RHBDD1, PALM2AKAP2, DOHH, TAF13, ANKLE1, WIPF1, EVI5L, TMEM232, KIF20B, TPM4, RFNG, GCSAM,
AFG2A, MRPS11, LURAP1, RABL6, ZNHIT6, C5orf22, TMEM266, KDM1B, VEGFA, HNRNPA3, ZFYVE9, SH3GLB1, CDK11A, ZNF560, JTB, PCGF3, COMMD1, RNASEH2A, WDFY4, DNAJC3, DUSP3, DOCK8, NPTX1, TRABD2B, BCL2L13,
MXI1, SIK3, SARS1, SENP2, ERICH3, CCN5, GSTM1, ELAPOR2, RFLNA, YEATS4, TEAD3, DMC1, ZNF615, RXYLT1, IMPA2, SECISBP2L, ARNT, CC2D1B, GALK2, RGS9BP, ASAP2, BLOC1S4, CSPP1, SYPL1, POLE2,
ZNF543, ACP4, IL15RA, LAP3, PCGF2, ZUP1, COX5B, PRR34, MED29, EIF6, IGHV3-21, ZNF565, GPT2, VPS13B, IGLV4-69, PRAM1, MTF1, GLYR1, RUFY4, KIAA0513, SLC39A9, GPR37L1, BZW2, IBTK, DNAJB11,
SMS, FBXO31, GATAD2A, DCLK2, NKRF, NECAB2, SP100, PACC1, HES4, GZF1, C2CD2L, RHBDL1, ZFYVE28, FARS2, ALG9, GOLT1A, JMJD6, FASTKD3, HILPDA, PGD, TFAP2C, ELOVL7, CCN1, PAOX, ADAM29,
PTS, FAM174C, H2AC6, PHB2, ATP6V1F, CHSY1, CD99L2, RBFOX2, HADHB, NINL, MVB12B, DBR1, PDCD2L, PQBP1, EREG, AMN1, TFE3, ZKSCAN2, PLCB3, TMOD2, RFX1, WHRN, TMEM163, ZNF10, TBC1D2B,
LY86, VPS26C, SETMAR, ACVR2A, ATIC, EP400P1, SELENOF, EVL, CHST12, UNK, PIF1, POU3F2, APBB2, TRIP11, TBCB, NOP16, RTL8C, SLC1A5, GNB1L, EIF1AX, ZNF548, EMD, ARMC1, INSM2, BAZ1A,
KCTD8, LSM10, FDPS, PIK3CB, YRDC, ACTR3B, NUP214, BBC3, YLPM1, TENT4A, SCAF11, METTL23, ABCB9, SHISAL2A, DCP1B, SRGAP3, SRSF3, SPP1, HNRNPC, IGF1, PXDC1, ZNF623, NR2C1, BLOC1S1, GPS2,
PCMTD1, JPH1, GRIN3A, CCDC62, TRIM6, PEBP4, SLC20A2, ZCCHC9, DTNB, UBAC2, SNRPF, INSIG2, WNT5B, GTSE1, ZNF248, GADD45G, RAET1G, ARHGEF12, HOXD9, ANKDD1A, NTSR2, TOMM22, SMPD4, ARAP1, PXT1,
RNGTT, THSD8, EMC1, NCAM2, SLC35B1, DECR2, CLSTN2, SMIM13, THBD, ACOXL, SNAPC3, ARID3B, MCRIP2, ORMDL2, CDKN2C, TMEM184B, STK32B, CDC20, SLIT2, B4GAT1, TRIM52, TXNDC11, GADD45A, GLYATL2, RMDN3,
DNAJA4, NHLRC1, ARID4A, CUEDC1, MAN2B1, USP46, GOSR1, SHLD2, TNFRSF11A, KCTD15, TIMM9, RPL26, SLA2, MTX2, TRMT2A, BCDIN3D, H2BC18, PIH1D2, TACC1, FOXJ2, EPHA6, EXOC3L1, DENND4A, MORN4, DEF8,
RPL34, NIM1K, COG4, RAB40B, SPDL1, NUS1, NLGN1, DGKZ, PIK3R5, DNAJC16, POU2F3, CLCN6, FADD, EEPD1, HSCB, LCP1, IRGQ, C8orf88, EXO5, NPC1, PSMC2, SH3GL1, NAT14, ATP5MJ, C3orf70,
EFCAB7, IDH3B, RAB6A, SF3B5, IGDCC3, DENND6B, MPL, PJA2, ERAP1, WIPI2, SYF2, SNX29, SMIM35, POFUT4, DBNL, RIMS4, PNPLA4, CYP4V2, PDP2, EIF4ENIF1, ATP5PD, DDX10, SIX5, EFHC1, MIF4GD,
FKTN, RBM4B, HNRNPA2B1, TP53BP2, PRELID3B, SNED1, TEX2, UTP25, TMEM14C, RNF135, TRIB1, KLHL26, IGF2BP3, TMEM209, TTC22, AOAH, KIF19, PRKAR1B, DNAAF9, FAM156A, WRAP53, KIF4B, RRAGC, HNRNPA0, MANF,
REX1BD, HEY2, AGBL5, ZNF766, LCN6, NANS, GLB1, NEURL3, KLHL23, SLIRP, MB21D2, HDAC1, APPBP2, DDIT4, ASB7, PAAT, VPS52, PPP1R16A, MYH10, SCLY, ANKHD1-EIF4EBP3, SHOC2, CANT1, SPR, CWC15,
ARHGAP12, LSM7, ZIC1, FAM20B, GPR137C, C2CD3, CBLC, TRAJ6, MIPOL1, C8orf58, SOWAHB, ZC3H11D, CIMAP1D, KCNQ2, RARS2, KCNQ4, PPOX, PSKH1, AFG2B, TBC1D2, TTC38, CCT2, ITGA11, KANK4, TBC1D10B,
PPP1CC, ARID2, MGLL, PTPRU, SMIM10L2B, SLC51A, CD72, ULK3, AGPAT5, PCOLCE2, SLC30A1, HSPA4L, TRMT6, TRAJ46, CFAP43, GTF2H5, STARD5, QKI, TRA2A, EARS2, MFNG, MPC1, CHST5, BMP3, DSE,
HERC5, GXYLT1, ADCY7, PTPRT, AGPAT2, GATA6, TAC3, NFKB2, DNAH3, AMPD2, ACCS, PDCL3, GSC2, GPR137, MAVS, TRIM22, SLC29A1, C5orf15, PTPRC, DRC4, ITPKC, RPA2, MARK1, INTS6L, SCAMP4,
CKS2, TSPAN31, DOC2A, FHIP2B, MARCHF5, CCDC106, SLC25A35, RBMX2, PHRF1, METTL21A, ALDH16A1, METTL1, ETFA, CHST2, GSK3A, CDC42BPA, PAAF1, BMPR2, ABCC3, SGK3, CCDC122, OSGIN2, FAM237B, ATXN7L3, ISG20L2,
PIERCE2, CD40, SRM, RELB, GLRX5, NIPSNAP1, KAT14, SRSF6, MSRB3, ITPRIP, RTN3, PAQR9, TEAD1, F2R, SIM1, HEXB, ANXA1, ATP6V1C1, CST3, ZMYND19, TNFSF4, EP400, RHEX, CYBA, FIBP,
FOXH1, LIN37, CIAO2A, TMEM132B, ELAC2, KIAA0586, EME2, CDK1, ZNF540, SMARCAD1, PLEKHG2, GCA, C9, TMEM141, ZNF181, AURKAIP1, VSTM2A, PIGY, CCDC28A-AS1, KCTD5, KLF13, RIPPLY3, MDK, NOD2, UTP18,
MSL3, MIB1, NRDE2, DXO, TPM1, IER5L, MARCHF2, KMT2E, RAD51AP1, HDGFL3, ST3GAL4, CRISPLD2, SLC35A4, VPS37C, POLDIP2, ISM2, GPR143, GPR157, GATA1, ENO4, EDC3, FBXL18, ZSWIM4, ZNF785, DTYMK,
ABCG4, CCNF, FNTA, HLA-DMA, GGCX, BLVRA, FKBPL, ZNF709, IST1, TARBP1, POU3F1, FOXJ3, SMCR8, BICRAL, STX5, IPO11, ZNF584, RALY, NOL12, XPO7, RBM4, LAMTOR2, SCT, SELENON, CEP95,
HNRNPD, PTGR2, ANKRD6, PPP3R2, KRT72, RAB28, PITHD1, VWA3B, CIRSR, COG7, CUTA, IZUMO2, SLC25A17, MDH1B, SNCG, ZRANB2, HELB, PCBP1, PPP4R3B, ZNF490, SIRT2, CCDC152, PPIL3, KRTAP10-6, TIMCC,
PIEZO2, GCAT, CINP, SESN1, ULBP1, DHCR7, PRSS35, SLC4A7, IFT74, SC5D, KIAA0825, NSA2, CCDC140, TTC7A, SPTLC2, ADAMTSL4, EIF3B, HTRA4, ANO6, TOPBP1, RABGEF1, PHF13, CFAP96, FAR2, SETD3,
HAVCR2, GTSF1, SLC30A6, PRRT3, KDM6A, TSPAN14, RIPOR2, ACOX1, ARMC2, CDH24, PPM1H, TMEM175, CLTCL1, THOC5, E2F6, AP1S3, LRPPRC, ICAM4, NCOA1, DHX34, HS3ST3B1, BUB1B, GARRE1, TESK1, NOP53,
FECH, USP25, IL21R, CDCP1, WDR5, SLC30A9, TMSB4X, SERPINB9, RALGPS1, RAB40C, DDX18, CORO6, ARL16, CMKLR1, TMEM97, MYNN, SLC45A1, MPHOSPH9, AIRIM, MEAF6, PNPLA5, TMEM63A, NDRG2, SPIN2B, CARINH,
PSME3IP1, SLC32A1, FAM133A, SEPTIN2, CNOT7, CYB5A, FRS3, C19orf53, MTG1, HLX, NT5C2, RBM27, RECQL, DEK, LHFPL4, ATP6V1H, RAB5C, FIZ1, RUSF1, PINK1, ICMT, CCDC83, SAMD14, AKR1B15, SLC26A5,
THSD7B, LRIG1, PRMT3, PSMC4, L3MBTL2, MIS18A, CCDC134, RAB34, SGCA, ANGPTL8, DMRT1, TMEM259, INO80D, VPS41, GRHPR, MAD2L1, PSMA2, SURF1, DPH6, SACS, CNPY4, ZNF816, SLC7A5, CTDNEP1, NXPH3,
LSM6, RPIA, NKG7, VPS4B, PHF23, MCM8, ARL11, COLGALT1, KRI1, IFNLR1, TXNRD2, DAPP1, BGLAP, DLL3, TBC1D15, RCCD1, IREB2, SLC25A11, ART5, CCL20, SNX7, TMEM179B, CNOT11, MCM10, BAIAP3,
WDR70, NEK10, SYPL2, PIKFYVE, MAP4, PNN, CASK, DLL1, RNF24, ERCC6L, BAP1, ZNF101, BRD3OS, FOLR3, UCKL1, ARHGEF7, CNTN5, UBE2J2, TAF5, UBR4, WDR44, PGM3, PPP1R15A, H2AC7, OPRD1,
B3GAT3, PEG10, PRKAG1, NHP2, H2BC12, DBN1, UBTF, CARNMT1, LPAR1, ZNF804B, EZR, HYOU1, PARP2, CLDN3, SIGIRR, HOXB3, CLEC9A, PLEK2, PSMD9, IFT57, PLAAT1, CLEC1A, KIAA1210, ERP44, SLC35F6,
CD69, OGFR, PLCD1, SPATA33, CCDC7, SNX1, IDH2, MEST, MPLKIP, PRMT2, ZNF14, PNMA1, C2orf76, INPPL1, SENP5, PREX2, MYBPC2, ARMH3, LAMP3, KRABD3, GTF2F2, SNX3, EEF1AKMT2, PRSS12, VPS28,
RIOX2, LEMD3, UNC13A, ST13, RBPMS2, COX7B, CCDC85B, CNEP1R1, CDH22, LRRC40, CACNA1S, MCIDAS, NFKBIZ, BAG1, KCNH4, BNIP5, MYO1C, KDM4B, SNAI2, CUEDC2, KIAA2013, CGGBP1, DR1, DNAH11, H2BC15,
MRTFA, HDAC2, FOSL1, CACTIN, HDGFL1, ZNF596, LNPEP, ZSCAN21, AIG1, TTYH3, SLC9A7, SGPP2, RNF225, RALGPS2, SLCO4A1, UBFD1, KYNU, DRD5, MYO5A, C11orf65, LCA5, LKAAEAR1, RASA3, TMEM91, FHIT,
LHFPL1, FPGS, COPS4, HAUS2, TFIP11, SNRNP48, DDX42, ST8SIA6, GAR1, CD302, HAUS3, LHCGR, PRR11, KDM5A, CELF4, CPNE9, HRAS, MYBBP1A, NPHP1, AMPH, ZNF107, PARK7, ZNF335, ZKSCAN4, SMG1,
COL26A1, EIF4G2, TRAJ35, USP27X, SLAMF7, KCTD9, SELENOK, F12, RNASE6, TMEM160, SEC23B, KIF3A, SLC25A16, CCDC28B, CLPTM1, RBIS, FRRS1, WDR24, C9orf40, KCNH6, PKHD1L1, ZNF747, EHHADH, ECD, PMAIP1,
TIMP1, KLF7, CHTF8, FOXP4, SMKR1, KLHL42, BLOC1S6, ANKRD16, PTBP3, NFASC, CLIC3, IGSF8, LRRC23, C8orf34, TREX2, VAMP8, SYCE3, ZBED4, STUM, BTBD19, SUGCT, PDE8B, TOR2A, DCUN1D3, ABCA5,
CNIH4, OPRL1, PLAUR, CCDC126, DIPK1A, GPATCH1, TRAJ52, HMG20A, NARF, GPATCH2, DOLK, SLC45A4, CAMK2N2, AXIN2, RABGGTB, SGF29, HPS6, DEXI, LIMK1, CBFA2T3, COG3, ELK3, CFAP97D2, FBXL8, GGA3,
FZD4, ZNF202, ARMC7, MRPL53, UBE2J1, TNKS, FCRL6, ARHGAP4, GALNT13, CRYBA2, NUCB2, NAIF1, ANAPC7, HAUS4, CLYBL, GNAI2, BARX2, LAPTM4A, TMEM39A, KIF3C, MAT2A, E2F8, COX8A, SLC37A1, GNL2,
KCTD13, BEND3, VRK1, PPP1R42, TIMELESS, FAM86C1P, STAM2, LYN, CLEC16A, CLTC, OGT, ADH5, HEBP1, CIAO3, GALR1, CCL27, SCAMP3, H2AJ, GPR141, IL17RA, METTL15, NIPAL2, SARAF, WDR73, HS6ST1,
TUBA3C, KIF18B, P4HTM, CFAP418, MGAT4B, ITGAM, IDO1, CFAP221, UBE3D, UBE2Z, GJD3, FCER2, GRPEL1, SCD5, TSSK3, PPP1R12C, MCOLN1, PRPF38B, SEMA3G, TAF1, CADM3, CALY, AFF3, PGAP2, GAK,
FBXL19, GLDC, SPINT2, ZNF511-PRAP1, CENPT, FHAD1, ZYG11B, MIS18BP1, VIRMA, CLN3, ATG13, ANO8, TRAP1, TTC19, CFAP52, C15orf61, DLX3, TMEM230, TLE1, TCTA, EIF2B4, DRC2, CSNK1D, POU3F3, GSTO2,
FAM47E, TSN, NGF, ELAVL3, OXSM, SCYL2, CHCHD2, LDB1, SLC16A13, MYLIP, TM6SF1, SUCO, FAM53C, SERPINB5, CEP55, ZNF384, KLRK1, DPY30, FDXR, MRPS15, SLFN5, ATP5IF1, MED26, GTF3C2, COMMD4,
FAM24B, SIRT4, SORL1, DCAF7, ARMCX2, WDR62, PYGL, ALKBH6, RIN1, RNASEK-C17orf49, ZMIZ1, TRAJ18, UBL4A, PTGES3, REXO4, DCAF16, MANSC1, SLC45A3, CALR, RC3H2, IFIT5, ADSS2, EGFL7, ZNF136, SERINC5,
PANK1, RRAS, PKIG, STAM, SNAPC1, PLA2G15, RAB11FIP1, LPCAT1, NDST2, NCKAP5L, RPN1, HOOK1, DUOX1, THSD7A, GLOD4, CBY1, PSMB1, GMFB, PTPRE, EPC2, MREG, ATP5PO, SPTSSA, ZNF529, APMAP,
C9orf72, ZNF576, ICAM1, NABP2, SIRT1, GAS2L1, WDSUB1, TUFT1, ERLIN2, GBX1, MTA2, GGNBP2, C19orf67, EXOSC3, GLCE, CHMP7, ALG1, H2AC12, SOAT1, MARCHF8, SMAD2, RPP38, CCDC102B, SRP19, PSMD13,
ZNF506, NIPSNAP3B, LARP7, CCDC142, USP1, TSPAN17, LY6D, MAPKAP1, RAPH1, TMED8, EPB41L5, PDE7A, GCSAML, HDHD2, EIF2B2, ZFYVE21, ZNF267, HTR5A, NOC3L, VPS18, APAF1, SNRPG, RPL7, DCLRE1B, ARFGEF2,
FAM162B, PLRG1, RSPH1, NPY2R, CLDND2, RIMS2, UBALD1, ZNF282, NKAPD1, ZNF324, KCNB2, HMGB1, PDF, ACSL4, ZMYND15, NTNG2, RHPN1, CWC25, PRKAG2, CWF19L2, GPR18, DNAH2, CCDC159, SCLT1, PRRC2B,
ALKBH4, DOCK6, ZNF134, DNAJC11, AFF1, BAK1, ASH2L, CCND3, CEP97, CREB3L4, PPWD1, HPS5, SHISA9, COMP, TNFRSF10A, ZNF75D, RAD9A, WNT11, RFK, ATAD3B, IQCH, DNA2, TEX15, TCF7, DIS3,
POGK, ZNF613, NAT10, OVCA2, HIPK2, TMEM126B, CCDC194, SRF, SOCS7, TRMT11, RAD17, ADAM23, TMSB15A, TRMT61B, CKB, EVPL, USP35, MTMR2, SLC15A3, PLOD3, ZNF526, PDCD2, RSRC2, SLC25A53, TRAJ27,
INTS2, ISL1, EPSTI1, PRRT2, KRT80, NSFL1C, COL16A1, ADAMTS3, ZNF16, FIGN, DEPDC7, BRMS1L, RPL7L1, RMND1, RIC8A, NOS1AP, ZFP90, GNPNAT1, VPS13D, TACR1, KLHL25, SPN, FMO5, ZNF787, ZC3HAV1,
YKT6, SNX11, ESCO1, CTU1, ATP13A1, SLC22A5, DHX57, SNRPD2, PEX26, LGALS1, MAFA, LGALS2, YPEL2, TMC8, PABPC1, FMR1, ACER1, ATP23, PRKCB, B4GALT1, TMC5, PRP4K, C15orf62, NEIL2, MALT1,
SLC25A33, ODAD1, HSPB2-C11orf52, C8orf48, DCAF12L2, IPPK, APTX, PIGK, BPGM, NUBPL, SNRNP70, KAZALD1, ZCCHC8, ANGPTL2, ZNF445, TMEM171, CHPF2, EEF2, NMT2, TMEM215, TMEM126A, MOSPD1, ZFHX4, ZNF823, SCD,
FANCL, MGST3, MRPL27, TPK1, SNAP29, HERC4, ZSCAN25, JPT1, CLPX, PRKCQ, MRPS23, ATF4, CD19, SERP2, YEATS2, ZFP42, CASZ1, RUNX3, KIF1A, DST, TCF12, FHIP2A, CPTP, AKAP7, HCLS1,
SLC44A3, TMX4, AIFM2, PHIP, WDR6, ERI2, MARS1, NRG3, SCRN2, STAP2, CHMP3, PRKCA, DLX1, AS3MT, CPEB3, PPP1R16B, GK5, STEAP1, CHST13, ENOX1, IRAG2, JAG1, COMMD9, GOLGB1, GRIK4,
TIGD5, ENTPD2, WDR76, FAM43A, SNRPE, TRAPPC10, TBX4, SEC31B, TMEM221, MAMSTR, PTGFRN, TRIP13, PSMC5, PVR, FAM216A, FAM117A, TMEM64, SIRT5, HMOX2, KNOP1, ASPH, FKBP3, ARHGEF11, DDX21, COQ4,
AP3D1, EIF2A, SF3B4, ZBED8, KATNBL1, MRAP2, ASNS, FRY, SLC25A37, WDR35, MRPL18, GPR146, MFF, SPTBN5, GOLGA8B, GARIN3, XKR5, DUSP6, NRL, KHSRP, CSTF2T, CCT6A, XYLB, ARHGAP45, ASCC2,
CACFD1, CACNG1, RRP7A, MRPS9, MAP2K7, ADAM12, CSGALNACT2, ZAR1, MAPK3, SLC39A10, DHX32, RFFL, ZC3H6, MLNR, NT5M, E2F1, HMGA2, PRXL2B, TRAPPC4, SMIM14, TMC7, SGSM1, FAM168A, FOXN4, SMARCA5,
ARIH2OS, PLCL1, VGLL2, ZCCHC7, MTO1, WRN, PPP1R7, CD27, ALG14, PAPOLB, IMPDH2, IHH, TXLNA, PRAF2, TBC1D10C, HOXC4, H1-1, CCT4, CUTC, CCDC184, CORO2A, SLC25A28, KCNH3, FDFT1, AACS,
B3GALT6, CNOT6L, EVI2B, PDXP, SNX4, DCLRE1C, ATP6V0C, TMEM65, DRAM2, DERL1, NIPAL1, EMC8, SUCLG2, ANXA5, DISP2, CABLES2, KCND2, LACTB, IKBKB, DISP3, SPACA1, TRIM67, CRPPA, SH3KBP1, DEPDC1,
ZNF713, NKX3-2, LBH, RASL11B, PRSS22, CHRAC1, SEZ6L2, RCN3, IDH3G, AGBL1, RNFT2, RPS23, BPNT2, KCNN4, YARS1, TMED3, RET, PNLDC1, DDX19A, PLPP1, C12orf42, EVA1C, RAF1, ACTR10, GTF2B,
FAM187A, LDHAL6A, BCKDK, REL, CFAP58, OXCT1, TUFM, ZNF703, CHCHD5, GHITM, TBC1D5, WDPCP, TPM2, ZNF561, SENP7, ZNF484, L3MBTL1, APOB, RNF149, SELENOI, SEMA4A, ZNF768, NCR3, BANP, GNG5,
RO60, RPLP2, MYCL, DUSP2, FKBP5, SPARC, OLFML2A, KYAT3, CDKL3, MDFIC, ELP6, ARHGAP30, CHURC1-FNTB, IRF8, RIMKLA, APRT, ZHX3, TELO2, HOOK2, CSTF3, NRTN, ZNF589, DDX52, ATP1A1, SSTR2,
PDCD1, ACP5, NUDC, GYG2, CBX3, ADAMTS7, SLC36A4, APPL2, DAP, IGFBPL1, CAAP1, TLE4, SYAP1, SERTAD1, ZNF341, CCNE2, PAX5, TROAP, FSD1, LIPT2, KCNK6, PTTG1, SLC44A2, DACT3, RPA3,
LYSMD2, HMGN2, DPM2, TMEM68, POMT2, SNX17, SBK2, TK1, TMEM25, ANXA6, ZNF32, KIDINS220, USP33, NPTX2, RPL12, MYCN, TMEM44, PIGV, MTA3, KLHDC7B, DYNLRB2, BUD13, ZNF736, HECTD4, POLR2K,
TEC, IQCN, C18orf63, NDUFAF5, SH2D2A, KTI12, RNASE4, TAF12, NFIX, ZNF502, IMPDH1, PMEL, TMEM132D, HINFP, CCDC127, PNPT1, TWF2, TOR1AIP1, CARHSP1, ADCY6, CPLANE2, CCDC150, AP2S1, PLEKHA6, PODN,
STMND1, PLAAT2, GTPBP6, TRAJ19, C6orf89, ZCCHC4, ZNF724, MTOR, ZBTB37, ANP32B, TEN1, TMTC4, PIK3CA, C2CD2, EDA, FRAT2, ETFRF1, NKAIN2, RBBP6, SLC9A5, IRF2BP2, ELOVL2, FAM3A, ARVCF, EIPR1,
SNIP1, RENBP, SELENOV, TCAIM, HRH2, UPP2, ZSCAN2, ZFAT, BUB3, UBE2C, ZZEF1, ZNF135, GEMIN5, PRDM5, ING1, IL15, DNER, GLIPR1L2, MICALL2, NFAM1, ANXA4, CEP170B, P2RY6, VMP1, SF3B1,
SLC5A7, SCN9A, EDN2, PYROXD1, TZMP1, PRMT9, COPS7B, UBXN7, MOCOS, GRK3, NAB2, CEBPZOS, IFITM5, SP5, ZFP14, SYTL1, ZNF598, GSAP, CEP170, MLH1, FBXO43, MTERF1, CEP112, AKAP9, ZMAT5,
ABLIM2, EEIG1, MORN5, MCMBP, KIF4A, TBC1D30, CD244, LYSMD3, CAB39L, PPFIA4, CDS1, PLIN5, USP2, ARHGAP32, UTP6, TMEM62, AUTS2, UFD1, SPATA6, EIF3K, BBS9, MBD4, CD37, LSM14A, SQSTM1,
TLR5, PRKAA1, DYNC1LI2, PTK2, TESMIN, SRRD, MMP11, ROBO3, XTBD1, EXOC6B, STMP1, FZD1, NEDD1, PBRM1, ANPEP, NR4A2, PREX1, CIMAP3, IL2RA, MATR3, LSS, RPUSD1, CHURC1, MRPS22, PEAK1,
VWA7, XPO6, POP5, ZNF230, CTSC, ENAH, ZNF471, BRK1, HPS3, WRAP73, SLC1A1, OSTC, SMG6, STX12, TNNI2, BAG3, VSIR, RANBP6, MAP3K9, ACAA2, CACNA1A, PITX3, ZNF625, ALDH6A1, ZNF808,
LYSET, AMPD3, CCNA1, RNF126, SPACA5, MRPL36, ABCD3, NSD1, KIAA1614, ATP5F1E, XYLT2, RNF103, MTLN, LTBP4, HPF1, KSR1, LAMTOR5, ZFC3H1, RINL, RBM3, EPHB4, LIG3, EYA3, NRAS, FBXL3,
ILF2, LPCAT4, DDX25, RAG1, ERCC8, RNF114, WASF2, CFDP1, ATRNL1, PSEN1, CCDC43, NKX2-1, VWDE, TIMM13, RPL13, PLLP, JAK3, NATD1, PHF12, CCDC154, LYPLAL1, NRK, MRPS12, KCNG2, HSPA1L,
PRX, NSMCE3, CNOT2, EHBP1, SEPTIN5, HBS1L, TIMP2, RAB39B, TEX12, STK16, AKAP8, WDFY2, YBEY, FBXO5, IRF9, SLC39A3, PNMA2, BLTP3B, KCP, MMP21, MRM3, LAMA3, FGFR3, CDCA3, PFAS,
NVL, BRSK1, MTRNR2L1, SESN2, POGLUT1, MRPL22, GSTCD, ZDHHC7, RAPGEF1, ZNF860, TENT5C, MNX1, ST6GAL2, EOLA2, SH2D6, RAB8B, RPS26, POU5F2, TP53INP2, FCHSD2, ZNF81, PPP6R1, ODAD4, LRRC24, NDUFS2,
BBS1, COX7C, XRCC1, ANAPC10, NRXN2, PDK3, CDR2, MRPL42, MORC3, TSG101, SH3RF2, CELSR2, EIF2AK1, CNGA4, ZNF581, IFNAR1, HEMK2, ACSL3, PRKN, LNX1, OPLAH, HUS1B, GPX1, C6orf52, SLC24A1,
DNAJB9, TNKS2, COP1, SAMD13, CD28, CNPY3, SLC35A2, BUB1, NLN, UBQLN1, BCL6B, SLC2A4, PCCA, EFHB, SPIN4, RNF14, SH3PXD2A, FREM2, PNPLA2, PGAM1, CST7, TXN2, WBP1, PSAT1, TMEM267,
SRD5A2, PGAP4, PEX11B, NUDT8, PTGR3, CCR7, IARS1, ZNF732, PPP5C, USP6, PLEKHA1, SLC22A23, PPP2R1A, OTUB1, SERBP1, CIMIP1, ATP5ME, MEGF6, RPS6KA3, BABAM1, CLBA1, CAGE1, CTU2, FTSJ1, TCFL5,
FRS2, BRCA2, GNMT, LAMA5, ZNF551, NUDT4B, RAB41, HIBADH, RHCE, TMEM218, ATP6V0A2, KLRD1, SUSD5, CARMIL2, RRP1B, PATJ, ZDHHC12, CD22, CYP26B1, CCDC9, ZNF146, IRGM, ARL6IP5, NUP107, ATP7A,
STKLD1, CPS1, AXDND1, DNAJB1, TRIM37, TRIP4, CRNKL1, SUCLA2, ZNF71, ANKRD45, CENPQ, PSMD14, SYNCRIP, HTR6, PCED1B, SMIM26, CHCHD7, ARSJ, RNF7, CS, PARS2, THUMPD2, TMEM265, ABI3, PSME3,
ZSCAN31, EPM2A, ZBTB49, CXorf38, ATXN2L, MYO18A, RHOT2, DNMT3A, SRBD1, SEMA6A, FOXRED1, MRRF, UBTD1, IFITM2, MSC, COPB1, HPSE, CD160
